positive regulation of transcription from RNA polymerase II promoter involved in norepinephrine biosynthetic process (GO:2000763)
Homo sapiens, miEAA, GO Annotations indirect mature

microRNAs (22):
hsa-miR-1-3p, hsa-miR-1249-5p, hsa-miR-1343-5p, hsa-miR-139-3p, hsa-miR-25-3p, hsa-miR-3175, hsa-miR-4443, hsa-miR-4468, hsa-miR-4716-3p, hsa-miR-4723-5p, hsa-miR-483-5p, hsa-miR-5698, hsa-miR-6081, hsa-miR-6515-5p, hsa-miR-6777-5p, hsa-miR-6794-5p, hsa-miR-6797-5p, hsa-miR-6870-5p, hsa-miR-6889-5p, hsa-miR-7111-5p, hsa-miR-7850-5p, hsa-miR-939-5p
